BIOCARTA_PAR1_PATHWAY
Homo sapiens, MSigDB C2, Enrichment Map gene sets

Genes (16):
- ADCY1 (adenylate cyclase 1)
- ARHGEF1 (Rho guanine nucleotide exchange factor 1)
- F2 (coagulation factor II, thrombin)
- F2R (coagulation factor II thrombin receptor)
- F2RL3 (F2R like thrombin or trypsin receptor 3)
- GNA13 (G protein subunit alpha 13)
- MAP3K7 (mitogen-activated protein kinase kinase kinase 7)
- PIK3CA (phosphatidylinositol-4,5-bisphosphate 3-kinase catalytic subunit alpha)
- PIK3R1 (phosphoinositide-3-kinase regulatory subunit 1)
- PLCB1 (phospholipase C beta 1)
- PRKCA (protein kinase C alpha)
- PRKCB (protein kinase C beta)
- PTK2B (protein tyrosine kinase 2 beta)
- RHOA (ras homolog family member A)
- ROCK1 (Rho associated coiled-coil containing protein kinase 1)
- sm-M20
